Organism: Homo sapiens
Source: Enrichr library Rummagene signatures
Set type: gene sets mined from supplementary tables of open-access papers
Resource: https://rummagene.com/

Labelled up (192):
CLSTN3, SDAD1, TLE4, CRACD, EFR3A, STMN3, PUM1, CLIP2, ASH1L, BNIP3L, SETD3, TPTE2, KMT2C, UBAP2, LPP, FLOT2, NUSAP1, CDK19, SP140L, INSR, PLPP4, TROAP, PRP4K, CDC42BPA, MBNL1,
SLC7A6, IP6K2, PDE3A, UNC13B, RAB3IP, NBAS, GNL3, CNTLN, EXOC6B, RNF10, PTPRA, NAB1, RPS8, CSRNP2, KCMF1, ZNF394, GXYLT1, TBCD, PGAP3, ATRIP, KRT1, TP63, GRIN2D, CNIH2, BCL7A,
FOXK2, FKBP5, ARID1A, DHTKD1, MPP3, RGS12, ABCC1, ANAPC7, TRPC1, RAN, AAAS, SMARCC1, KIF2A, ST6GAL2, SMARCC2, BAX, RPS6KB1, PPP1R13L, LMBR1, SPATA13, CWF19L2, CCZ1, TRIM2, MYB, SLC39A8,
TTC28, RNF121, CFAP251, FBXL18, LRRC8A, AGPAT3, STXBP5, MAPK1, MEF2D, SP140, DTL, RBM33, PDHX, PAPSS1, VPS72, GTF2I, PLXNA2, SOX13, GFM2, ANO5, TMED8, AFF3, PLPP1, CRIM1, HEATR5A,
RPS21, H2BC13, RPTOR, REPS1, CLMP, DLG1, UBAC2, WDPCP, SLC66A2, MINDY4, IFT122, MTSS1, ASB3, GPR75-ASB3, CYFIP1, TNRC6C, POLA2, TPGS2, QTRT2, ACSS1, KAT6A, SNRPN, TUBGCP3, MTHFD2L, SHPRH,
PLCL2, TPRN, EIF4E3, SYMPK, PAK1, NFATC3, SFMBT2, ZMYM4, TCF25, SETX, RPL18A, SLC9A1, CCDC134, CSE1L, NEK4, RIMS2, NUP153, RPL36, SLCO5A1, ATXN10, LMF1, FBXO7, CARM1, PDE4D, CNPY3,
TPTE, OGA, COG6, PICALM, DNA2, CCND2, DENND2B, FANCA, CARMIL1, NAGPA, RHOT1, PHACTR4, XXYLT1, TRAK2, BICRAL, FTO, ZDHHC4, AHI1, CCZ1B, ZDHHC21, STT3B, RPL39, SCLT1, SNURF, SAMD4A,
MCCC2, CDK7, DOT1L, RSL1D1, ZNF169, ECE1, KCTD8, CACTIN, DGCR8, UNG, PCDHA13, STAU2, DYM, STAC, RNF111, BCL11B, FRAS1

Gene list: PMC6656767-41598 2019 47189 MOESM2 ESM.xlsx-UP-Unnamed 13
Study: PMC6656767
